GO term: sprouting angiogenesis
Species: Canis lupus familiaris
Database: Gene Ontology annotations
Description: The extension of new blood vessels from existing vessels into avascular tissues, this process includes the specialization of endothelial cells into leading tip and stalk cells, proliferation and migration of the endothelial cells and cell adhesion resulting in angiogenic sprout fusion or lumen formation.
Identifier: GO:0002040
Parent terms: is a angiogenesis
Child terms with annotated genes: cell migration involved in sprouting angiogenesis (14); blood vessel endothelial cell proliferation involved in sprouting angiogenesis (4)
Aspect: biological process
Evidence codes: IBA biological aspect of ancestor; IEA electronic annotation; ISS sequence or structural similarity

Genes annotated directly (4):
- VEGFA (vascular endothelial growth factor A): involved in, IEA; IBA
- FLT1 (fms related receptor tyrosine kinase 1): involved in, IBA
- FLT4 (fms related receptor tyrosine kinase 4): involved in, IBA
- NAXE (NAD(P)HX epimerase): involved in, IEA; ISS

Genes annotated directly: involved in, IEA (9):
- E2F8 (E2F transcription factor 8)
- E2F7 (E2F transcription factor 7)
- PTK2B (protein tyrosine kinase 2 beta)
- CDH13 (cadherin 13)
- JMJD6 (jumonji domain containing 6, arginine demethylase and lysine hydroxylase)
- ANGPT1 (angiopoietin 1)
- NRP1 (neuropilin 1)
- SEMA3E (semaphorin 3E)
- THBS1 (thrombospondin 1)

Genes annotated directly: involved in, IBA; IEA (8):
ADGRA2, ESM1, PGF, RECK, RNF213, VEGFB, VEGFC, VEGFD

Further genes annotated to more specific terms (17):
GPLD1, BMPER, PACSIN2, LOC100856339, BMP4, EGR3, ITGB1BP1, EHD4, MMRN2, EPHB4, CDH5, MICALL1, MIA3, ADTRP, NRARP, SRF, GREM1
